integrin alphav-beta3 complex
Homo sapiens, Gene Ontology annotations

An integrin complex that comprises one alphav subunit and one beta3 subunit.

Identifier: GO:0034683
Synonyms: alphav-beta3 integrin complex
Parent terms: is a integrin complex
Aspect: cellular component
Evidence codes: IDA direct assay; IPI physical interaction

Genes annotated directly (2):
- ITGAV (integrin subunit alpha V): part of, IPI PMID:11546839; IDA PMID:20826760; IDA PMID:22505472; IDA (part of smooth muscle cell) PMID:23726972; 3 more
- ITGB3 (integrin subunit beta 3): part of, IPI PMID:11546839; IDA PMID:20826760; IDA PMID:22505472; IDA (part of smooth muscle cell) PMID:23726972; 3 more
